# ephrin receptor signaling pathway (GO:0048013)

Organism: Mus musculus
Source: miEAA, GO Annotations indirect mature

microRNAs (88):
mmu-let-7b-5p, mmu-miR-1192, mmu-miR-129-5p, mmu-miR-142a-5p, mmu-miR-149-5p, mmu-miR-15a-5p, mmu-miR-17-5p, mmu-miR-181a-5p, mmu-miR-185-5p, mmu-miR-1970, mmu-miR-19b-3p, mmu-miR-1b-5p, mmu-miR-204-5p, mmu-miR-211-5p, mmu-miR-22-5p, mmu-miR-26a-5p, mmu-miR-27a-3p, mmu-miR-27b-3p, mmu-miR-297b-3p, mmu-miR-3059-5p, mmu-miR-3064-5p, mmu-miR-3065-5p, mmu-miR-3085-3p, mmu-miR-30e-5p, mmu-miR-324-3p,
mmu-miR-326-3p, mmu-miR-329-3p, mmu-miR-330-5p, mmu-miR-335-3p, mmu-miR-340-5p, mmu-miR-344d-3p, mmu-miR-344e-3p, mmu-miR-345-3p, mmu-miR-3473a, mmu-miR-3473d, mmu-miR-34b-5p, mmu-miR-362-3p, mmu-miR-369-3p, mmu-miR-374b-5p, mmu-miR-377-3p, mmu-miR-3964, mmu-miR-410-3p, mmu-miR-425-5p, mmu-miR-452-3p, mmu-miR-466a-3p, mmu-miR-466b-3p, mmu-miR-466c-3p, mmu-miR-466d-3p, mmu-miR-466d-5p, mmu-miR-466e-3p,
mmu-miR-466f-3p, mmu-miR-466h-3p, mmu-miR-466i-3p, mmu-miR-466i-5p, mmu-miR-466k, mmu-miR-466l-5p, mmu-miR-466m-3p, mmu-miR-466o-3p, mmu-miR-466p-3p, mmu-miR-467f, mmu-miR-467g, mmu-miR-495-3p, mmu-miR-5098, mmu-miR-5101, mmu-miR-541-5p, mmu-miR-543-3p, mmu-miR-590-3p, mmu-miR-599, mmu-miR-668-3p, mmu-miR-669a-3-3p, mmu-miR-669a-3p, mmu-miR-669b-5p, mmu-miR-669f-3p, mmu-miR-669o-3p, mmu-miR-672-5p,
mmu-miR-673-5p, mmu-miR-674-5p, mmu-miR-694, mmu-miR-743a-3p, mmu-miR-743b-3p, mmu-miR-744-5p, mmu-miR-760-3p, mmu-miR-762, mmu-miR-7a-5p, mmu-miR-7b-5p, mmu-miR-872-5p, mmu-miR-882, mmu-miR-9-5p
